# GOBP_POSITIVE_REGULATION_OF_PHOSPHATE_METABOLIC_PROCESS

Organism: Mus musculus
Source: MSigDB 2026.2.Mm, GO biological process

positive regulation of phosphate metabolic process

Members (484):
Abi1 Abi2 Abi3 Acvr2a Adcy10 Adcy8 Adcyap1 Adipoq Adipor2 Adnp Adora1 Agap2 Ager Agt Agtr1a Aif1 Ajuba Akap13 Akap5 Akt1 Akt2 Aktip Als2 Ang Ang2
Ang4 Ang5 Ang6 Angpt1 Angpt4 Anxa2 Apln Araf Areg Arhgef2 Arhgef5 Arl2bp Arrb1 Arrb2 Atf2 Atg14 Aurkb Axin1 Axin2 Bag4 Bank1 Bcar3 Bcl10 Bcl2 Bdnf
Birc5 Bmp2 Bmp4 Braf Brat1 C1qtnf9 C3 Cab39 Cacul1 Calca Camkk1 Camkk2 Camp Capzb Card10 Card14 Cass4 Ccdc88a Cck Ccn2 Ccnb1 Ccny Cd24a Cd3e Cd4
Cd6 Cd80 Cdc25b Cdc6 Cdca8 Cdk2ap1 Cdk5 Cdk5r1 Cdk5r2 Cdk5rap1 Cdkn1a Cdkn1b Cdon Ceacam1 Cemip Cenpe Chek2 Chga Chp2 Chrna3 Chrna7 Cib1 Cimap3 Clec7a Clip3
Cln3 Cnot9 Cntf Cntn1 Cops8 Crebl2 Crh Cripto Cryaa Csf1 Csf1r Csk Cspg4 Ctf1 Ctnnd1 Cxcr2 Cxcr4 Dab1 Dag1 Daxx Ddr2 Ddrgk1 Dhx34 Dlg1 Dok7
Drd1 Drd2 Dscam Dstyk Dtnbp1 Dusp12 Dvl1 Dvl2 Ect2 Ednra Ednrb Eef1a2 Egf Egfr Ehd4 Eif2ak4 Eif4g3 Eng Ep300 Epo Erbb2 Erbb4 Ercc6 Ereg Etaa1
Ezh2 Fam20a Faxdc2 Fbh1 Fcer1a Fgd2 Fgd4 Fgf1 Fgf10 Fgf15 Fgf18 Fgf2 Fgf4 Fgf7 Fgf8 Fgfr1 Fgfr3 Fiz1 Flt1 Flt3 Flt3l Flt4 Fmr1 Fndc1 Fyn
Fzd1 Fzd4 Fzd5 Fzd7 Fzd8 Gab1 Gas6 Gck Ghr Glmn Gnas Gper1 Gpr39 Gprc5b Grb10 Grk1 Grk3 Gsk3a Gsk3b Hbegf Hdac3 Hes1 Higd1a Hipk2 Hmga2
Hmgb1 Hnf1a Hpx Hsp90ab1 Hspa2 Hsph1 Htr2a Icam1 Ifng Igbp1 Igf1 Ighe Ighm Igtp Il11 Il12a Il13 Il13ra1 Il15 Il18 Il1b Il1rn Il2 Il21 Il3
Il31ra Il34 Il4 Il4ra Il5 Il6 Ilk Incenp Inhba Ins2 Insr Ip6k2 Iqgap1 Iqgap3 Irgm1 Irgm2 Irs1 Isl1 Itga2 Itgb1 Itgb1bp1 Itln1 Jak2 Jtb Kctd20
Kdr Kif14 Kit Kitl Kndc1 Kras Lck Lep Lif Lilra5 Limch1 Lmo4 Lrp8 Lrrk1 Lrrn3 Ltf Lyn Mad2l2 Maged1 Magi3 Map2k1 Map2k2 Map2k3 Map2k4 Map2k6
Map2k7 Map3k1 Map3k10 Map3k11 Map3k4 Map3k5 Map3k7 Map4k2 Mapk1 Mapk15 Mapk8ip3 Mapk9 Mapkap1 Met Mif Mlst8 Mmd Mmd2 Mmp9 Mob2 Mrnip Mst1r Mt3 Mtmr9 Mtor
Musk Mydgf Nedd9 Nek10 Ngf Niban1 Nod2 Notch2 Nox4 Npm1 Nptn Nrg1 Nrp1 Ntrk2 Odam Ogt Osm P2rx7 Pak1 Parp14 Parp9 Pdcd10 Pde4d Pdgfb Pdgfc
Pdgfra Pdgfrb Pecam1 Peli2 Pfkfb1 Phip Pibf1 Pik3ca Pik3cg Pik3r1 Pik3r5 Pik3r6 Pim1 Pin1 Pink1 Pla2g6 Plaur Plpp3 Ppia Ppp1r15a Ppp2r3c Prkca Prkcd Prkcz Prkd1
Prl3d1 Prlr Prom2 Prr5 Prr5l Psen1 Psmd10 Ptger3 Ptk2b Ptpn5 Ptprc Ptprz1 Pxn Rac1 Rack1 Raf1 Ralbp1 Rap1a Rap2a Rap2b Rap2c Rapgef2 Rapgef3 Rarres2 Rasgrp1
Rassf2 Rb1cc1 Reg1 Reg3b Reln Ret Rgma Rgn Rhoa Rictor Ripk1 Ripk2 Ripk3 Ror2 Rpl5 Rspo1 Sash1 Sdc4 Sdcbp Sema4d Sema7a Senp2 Sesn2 Sez6 Sez6l
Sez6l2 Sh2d1b1 Sh2d1b2 Sirt1 Slc11a1 Slc1a1 Smad3 Smyd3 Snx9 Sox9 Spatc1l Spdya Spdye4a Sphk1 Spn Spry2 Sqstm1 Src Srcin1 Stil Stk11 Stk4 Stox1 Strada Stradb
Syap1 Syk Tab1 Tab2 Taok3 Tbx1 Tcl1 Tead1 Tek Tgfa Thbs1 Thbs4 Thpo Tiam1 Tigar Tirap Tlr1 Tlr4 Tlr6 Tm9sf5 Tnf Tnfrsf14 Tnfrsf18 Tnfsf18 Tnk2
Tom1l1 Tpd52l1 Tpx2 Traf2 Traf4 Traf6 Trim6 Trim65 Trpc5 Trpc6 Tsacc Tspan9 Ube2k Ucn Unc119 Vangl2 Vegfa Vegfb Vegfc Vldlr Wdfy2 Wdr24 Wdr59 Wee2 Wnk3
Wnk4 Wnt1 Wnt3a Wnt5a Xbp1 Yes1 Zeb2 Zfp622 Zfp91

Exact source: GO:0045937
